Organism: Arabidopsis thaliana
Source: Gene Ontology annotations
Aspect: molecular function
Evidence codes: IDA direct assay

Genes annotated directly (2):
- COR15A (cold-regulated 15a): enables, IDA PMID:20510170
- COR15B (cold regulated 15b): enables, IDA PMID:20510170

GO term: galactose binding
Binding to aldohexose galactose (galacto-hexose), a common constituent of many oligo- and polysaccharides.
Identifier: GO:0005534
Parent terms: is a monosaccharide binding
